Organism: Caenorhabditis elegans
Source: Alliance of Genome Resources disease annotations
Evidence codes: IEA electronic annotation

Associated genes (14):
- ctl-1 (Catalase-2): implicated via orthology, IEA based on Cat (Dme)
- ctl-2 (Peroxisomal catalase 1): implicated via orthology, IEA based on Cat (Dme)
- ver-4 (Tyrosine-protein kinase receptor ver-4): implicated via orthology, IEA based on Pvr (Dme)
- ver-3 (Tyrosine-protein kinase receptor ver-3): implicated via orthology, IEA based on Pvr (Dme)
- ctl-3 (Catalase): implicated via orthology, IEA based on Cat (Dme)
- yap-1 (Yes-associated protein homolog 1): implicated via orthology, IEA based on yki (Dme)
- nhx-9 (putative Na(+)/H(+) antiporter nhx-9): implicated via orthology, IEA based on Nhe2 (Dme)
- ZK563.2 (Sodium-dependent phosphate transport protein 2B): implicated via orthology, IEA based on SLC34A1 (Hsa)
- ver-1 (Protein ver-1): implicated via orthology, IEA based on Pvr (Dme)
- rgs-6 (Regulator of G-protein signaling rgs-6): implicated via orthology, IEA based on RGS14 (Hsa)
- nhx-2 (Na(+)/H(+) exchanger protein 2): implicated via orthology, IEA based on Nhe2 (Dme)
- nhx-3 (putative Na(+)/H(+) antiporter nhx-3): implicated via orthology, IEA based on Nhe2 (Dme)
- nhx-6 (Sodium/hydrogen exchanger): implicated via orthology, IEA based on Nhe2 (Dme)
- gsr-1 (Glutathione reductase, mitochondrial): marker via orthology, IEA based on Gsr (Rno)

Further genes annotated to more specific terms (15):
cah-6 clh-5 let-805 mlt-11 mlt-7 nrfl-1 ocrl-1 skpo-1 skpo-2 sulp-2 sulp-3 sulp-4 sulp-5 tol-1 ZK287.4

Disease: nephrolithiasis
A kidney disease characterized by the formation of stoney concentrations in the kidneys.
Identifier: DOID:585
Synonyms: calcium oxalate urolithiasis; calculus of kidney and ureter; stone - kidney/ureter; UAN
Parent terms: is a urolithiasis; is a kidney disease
Child terms with annotated genes: Dent disease (2); calcium oxalate nephrolithiasis (14); uric acid nephrolithiasis (1)
